# PKNOX2 (PBX/knotted 1 homeobox 2)

Organism: Homo sapiens
Source: ChEA3 tissue library, other lower GI
Content: genes co-expressed with the factor in samples of this tissue

Co-expressed genes (300):
ANKRD19P, PDE10A, AC105342.1, RTF1, SRRM4, ARMC10, NDUFAF8, TELO2, MGAT4C, RP11-134E15.2, RP11-430C1.2, DBP, IL18BP, RP11-4M23.7, ANKRD65, KRT18P64, HYI, TCOF1, HMGB1P44, RILPL2, L2HGDH, RFXANK, MNT, MAP2K7, NT5C,
PELP1, NFIC, PCDHA4, ADPRS, RNF25, RPL34, S1PR2, HARS1, NDUFB10, DDTL, RP11-84O12.2, KMT5C, ZNF703, SEZ6L2, PNKP, ZNRF1, PSMD11, NME3, SHC2, MRPS26, FRG1, TRIM11, RP11-393M18.5, CACNB3, BANF1,
OR6V1, OCEL1, RP11-972K6.1, PLTP, TECR, C2orf68, RFX1, RP4-620F22.3, RP11-407N8.4, UBA52P3, MOB3A, AC117947.1, MEA1, PDGFRL, TAF3, DNAJC2, SPINK9, BORCS8, MARCKSL1, RP11-263K19.8, HLA-V, MAP3K3, SCNM1, GADD45GIP1, KDELR1,
RP11-603B24.1, ZNF446, CD300E, COX6C, MDK, SEC11A, ZNF428, DRAP1, RPL37, NUP214, RPS28, BRD3, PET100, KLHDC8B, DCAKD, NOC2L, UPF3B, METTL26, THAP7, UQCRH, LENG1, RPL18, MACROD1, XRCC1, SF3A2,
PDAP1, PPT2, BTBD19, OR13G1, EIF3CL, MRPL57, SOX12, CIRSR, POU2AF1, NDUFB9, SSBP3, NRBP1, HRAS, ISYNA1, PRPF6, RAB13, HSD17B10, UBXN1, BEX3, MZT2B, LSM12, PEX6, OR1C1, YIPF2, RPS20,
HAUS8, DGCR6, G6PC3, SBK1, MED25, H3-3A, MUTYH, ARF5, CTSH, CDK20, SF3B4, GAS2L2, NPM1P30, RPL36AL, ZCCHC17, HMGB3P5, S100A13, RPS15A, COX7C, MGMT, SLC19A1, WBP1, XXBAC-BCX105D18.9, FAM193A, DHPS,
PIAS4, PQBP1, TP53, CPNE1, SIX5, MRPS21, ZC3H13, RP11-120B7.1, TOMM22, PIAS3, FBLN7, CTC-505O3.1, C12orf57, PHPT1, TADA3, OTUB1, APOBEC3C, NUDC, CCDC28B, TIMM44, RP11-449H3.3, CTC-281F24.3, HM13, MRPL4, CSNK2B,
RPL19, RNASEH2C, RPS15, IFT22, RPL36, MUM1, NDUFB11, HIRIP3, DPCD, RPL31, CCM2, ELP6, SLC35H1, DDAH2, PFDN5, SNRPN, ATP1B2, SNRPB2, RMND5B, RPS17, SNHG32, PPIH, SURF6, NDUFA12, CRTC1,
GHDC, MCRIP1, POLR3H, ZNF385A, RP11-1166P10.6, UQCC2, PDCD11, P3H4, SIVA1, APBB1, U2AF1L4, RPL6, CREB3, SPMAP1, URM1, MAGED4B, SYF2, NUMBL, NRSN2, CTD-2369P2.12, BSG, DYNC2I1, CTC-260F20.3, RPS8, NRDE2,
POLR2F, POLR2I, CMSS1, HNRNPM, PALM, SLC27A1, TCEAL9, RPS19, FLYWCH2, KCNN1, RPL12P21, F10, AC156455.2, WHR1, PLEKHH3, AKR1B1, TRAP1, RUVBL2, TCF25, RPS23, MRPL21, TBCA, TMA16, CEP63, RPS14,
HSPB1, LDOC1, FRG1HP, TMEM39B, SUMO2, RPL38, RILPL1, PDCD7, SNRPA, RP11-814E24.1, DGCR6L, RND2, UBL7, PPDPF, H4C3, PDLIM4, PHLDB3, ATP5PF, ATP5MF, TRIP6, MZT2A, MVB12A, NME6, VPS28, USE1,
SLC25A6, CCT6B, DNAJC4, ACD, USP11, SGF29, ABCF1, FSCN3, RPL27A, HMG20B, LIMD2, TMEM79, CTC-487M23.8, NRM, HNRNPA3P11, KDM4B, BBLN, HNRNPA1P76, CPAMD8, ANKRD11, MED22, EIF3G, GNL1, ZNF511, ARL8A
